Transcription factor: FOXG1 (forkhead box G1)
Species: Homo sapiens
Database: ChEA3 tissue library, all tissues
Content: genes co-expressed with the factor in samples of this tissue

Co-expressed genes (300):
POU3F3, LHX2, GLI3, PRDM16, SOX11, NFIA, CREB5, SOX5, SOX1, DAB1, LIX1, NR2E1, PTPRZ1, MPPED2, FOXN2, CFAP210, FUT9, PHIP, CORO2B, MARCKS, TCF4, TMSB15A, MAP1B, DPYSL2, RFX3,
FZD3, EPHA4, FAM171B, APC, ZNF286A, EMX1, SRGAP3, SALL3, TRDMT1, ZBTB18, AMER2, SOX3, FEZF2, KIAA0408, NFIB, GALNT16, SP8, DNA2, SYT11, CTB-2L9.1, PHLPP1, MPPED1, MOXD1, NEUROD6, PTBP2,
MAP2, ZNF721, ZNF124, ETNK1, ATP1B2, HMGCS1, CTNND2, EFNB2, ZNF292, MARCHF6, NCAN, BOC, DPYSL4, ANK2, SMARCAD1, C3orf70, NLGN3, ZNF286B, POU3F4, NEDD4L, ST8SIA1, CHD7, SOX9, RPL17P40, DPYSL5,
SNCAIP, PES1P2, ENAH, LMO3, ZNF85, PIANP, CDON, CLIP3, FERRY3, KCNQ3, RP3-391O22.1, CHEK1, MAGED4B, TUBB2B, TSPAN5, CCND2, MEGF10, SLC44A5, HSDL1, SOX6, PAK5, TRIM2, BCL11A, FXYD6, CTD-2195M15.1,
SRSF12, PTN, CTTNBP2, MEIS2, ATRX, SCRN1, FEZ1, ST8SIA2, SLCO1C1, ARL17B, ZNF883, TRIM9, CDH4, HNRNPH1, ADD2, TLE4, ADGRB2, LRRC3B, DOK5, CCDC88A, ACVR2A, RIMKLB, ZNF92, TTYH1, TUBA1A,
QKI, SFTA3, NHSL1, CDH2, SKIDA1, SETBP1, SIX3, KIF21A, IFT81, OGA, MMS22L, PHYHIPL, NPAS3, H2BW2, DTL, PGAP1, SKA2, GPM6B, POU3F2, YWHAZP4, SHC3, MYT1L, RP11-578F21.1, CSRP2, GPALPP1,
GOLGA2P8, ZNF37BP, R3HCC1L, MIR1915HG, GSX2, HECW1, ZNF570, ELOVL4, EFR3B, AEBP2, SLITRK2, RPS15AP38, ZNF675, FAM181B, ZNF397, ARID4A, RP4-635E18.9, DCX, AKT3, TAFA5, KHDRBS2, NDUFAF4P1, AC090774.2, DCLRE1C, ZNF518B,
SH3BGRL, TTC3, GPM6A, STMN1, MAB21L3, KCNV1, STOX2, CBX5, SLC1A3, RO60, KLHL9, ARHGAP21, NTRK3, PFN2, ZC3H6, MN1, SANBR, NRXN1, MID1, HS6ST2, KLHDC8A, ZNF382, SOX2, EMILIN3, TP53BP1,
MEX3A, FAT4, ARRDC3, CRMP1, HNRNPDL, NUDT3, AGPAT4, DYNAP, ARX, ZFP1, NREP, RSF1, CIBAR1, CENPV, SEPTIN3, PNISR, FAM86JP, LRRC37BP1, RP11-162G10.1, VEPH1, PON2, MLLT3, FZD8, ZNF146, ARMH4,
FAM182B, JAKMIP2, TENM4, MTCL3, CHST10, ZNF253, SOX4, TSPAN3, SUZ12P1, B3GAT1, PNMA8A, IGDCC4, SOX12, KCNH8, RBBP6, RP11-638L3.4, ZNF738, DALRD3, LUZP2, PGM5P2, THAP12P9, ZNF714, ZNF91, EML1, TSPAN18,
OTX1, RUFY2, B3GAT2, HDAC9, PPP1R9A, RTKN2, ALG9, EPHA5, CFL1P1, TLE1, MACROH2A2, INTU, CTD-2301A4.3, WSB1, ZNF770, PRR4, MRFAP1L1, WNK3, PCDHB14, SYNE2, LRRTM4, FAM110B, RPS15AP36, ZMAT1, AC007365.4,
PABPC5, MED17, TIAM2, SUGT1, KAT6B, SEZ6L, PPP2R2B, LSAMP, EPM2AIP1, GTF2IP1, ATAT1, PCDH19, HSD11B1L, ZCCHC10, CTC-359D24.3, AC008268.2, PREPL, WSCD1, CNTFR, ZIC1, GSTA4, TUT4, TUBB3, IL17RD, FAN1
